Organism: Caenorhabditis elegans
Source: WormBase anatomy annotations

Genes expressed here (8):
- cnd-1 (Neurogenic differentiation factor 1): WBPaper00031983
- elt-6 (Transcription factor elt-6): WBPaper00004833
- nhr-2 (Nuclear hormone receptor family member nhr-2): uncertain, WBPaper00002779
- egl-18 (Putative transcription factor egl-18): WBPaper00004833
- ten-1 (EGF-like domain-containing protein;Teneurin-1;Tox-GHH domain-containing protein): WBPaper00025239
- pes-1 (Forkhead box protein pes-1): WBPaper00001926
- hlh-2 (Helix-loop-helix protein hlh-2): WBPaper00002826
- hcp-3 (Histone H3-like centromeric protein hcp-3): uncertain, WBPaper00005281

Genes expressed here: WBPaper00040986 (28):
- attf-4 (AT hook-containing protein attf-4)
- C25D7.10 (TPT domain-containing protein)
- C50F7.5 (Basic proline-rich protein)
- cdc-5L (Cell division cycle 5-like protein)
- ceh-21 (Homeobox protein ceh-21)
- ceh-41 (Homeobox domain-containing protein)
- ceh-43 (Homeobox domain-containing protein;Homeobox protein ceh-43)
- ceh-6 (Homeobox protein ceh-6)
- dpl-1 (Transcription factor dpl-1)
- eef-1A.1 (Elongation factor 1-alpha)
- egl-27 (Egg-laying defective protein 27;GATA-type domain-containing protein)
- eor-1 (C2H2-type domain-containing protein;Zinc finger protein)
- fkh-4 (Forkhead box protein fkh-4)
- gadr-1 (pseudo)
- lin-26 (Transcription factor lin-26)
- lir-2 (C2H2-type domain-containing protein)
- mnm-2 (Zinc finger protein mnm-2)
- moe-3 (CCCH-type zinc finger protein moe-3)
- myrf-2 (Myelin regulatory factor homolog 2, N-terminal)
- nfyb-1 (Nuclear transcription factor Y subunit nfyb-1)
- nhr-171 (Nuclear receptor domain-containing protein)
- pbrm-1 (Bromo domain-containing protein;HMG box domain-containing protein)
- R144.3 (C2H2-type domain-containing protein)
- rbm-26 (C3H1-type domain-containing protein;RRM domain-containing protein)
- saeg-2 (Suppressor of activated egl-4 protein 2)
- sma-9 (Transcription factor sma-9)
- sup-37 (C2H2-type domain-containing protein)
- unc-130 (Forkhead box protein unc-130)

Structure: ABpraapap
embryonic cell
Identifier: WBbt:0006062
Parent terms: is a embryonic cell
